Organism: Homo sapiens
Source: Harmonizome dataset GO Biological Process Annotations 2025
Set type: biological process
Association: gene-biological process associations from curated gene annotations
Measurement: association by literature curation

Genes (54):
HHIP TEDC1 DRC4 HERC4 WDR11 PTCH1 TTC23 RACK1 RAB34 DHH KIF7 SUFU DCDC2 FGFR2 MGRN1 BTRC TUBD1 FBXL17 GPC3 UBR5 UCHL5 SHH PDCL TULP3 TXNDC15
GLI1 ARMC9 IHH RORA INTU MEGF8 ULK3 ZIC1 KCTD6 DLG5 FUZ EVC PTCH2 OTX2 ACTRT1 IFT122 GLI3 STK36 NCOA2 TEDC2 CREBBP CIBAR1 KCTD21 GLIS2 SFRP1
MOSMO GAS1 IFT81 VCP

Gene list: regulation of smoothened signaling pathway
Any process that modulates the frequency, rate or extent of smoothened signaling. (Gene Ontology, GO_0008589)
Link: http://amigo.geneontology.org/amigo/term/GO:0008589
